Organism: Homo sapiens
Source: ChEA3 tissue library, liver
Content: genes co-expressed with the factor in samples of this tissue

Co-expressed genes (300):
ZNF430, CENPC, LY9, WDSUB1, PPP1R12A, REST, PTPN4, DENND1B, STK17A, STK17B, ANXA2R, RCSD1, ZNF85, ZNF800, NDUFAF4P1, MYLIP, FASLG, ANKRD36C, FGFR1OP2, ZNF184, ZNF549, CD244, SESN1, HELQ, PTPN22,
MCPH1, HAUS3, RESF1, RASGRP1, ZNF570, KLRB1, RASA2, ZNF721, INPP5D, RP11-705C15.2, IL12RB2, PDCD4, ATF7IP, NAA16, LCK, UPRT, ZNF708, PTGDR, CELF2, PIK3CA, KBTBD2, RP11-293A21.2, RAPGEF6, MYBL1, RHOH,
SRSF7, CD160, TRGV9, SH2D1A, PYHIN1, IKZF3, TRDJ1, CRLF3, RP11-354B3.1, MORC3, CTD-2320J21.1, BTBD6P1, S100PBP, CD69, MTF2, RP11-403I13.10, TRBJ2-3, INPP4A, TRGJP1, PHIP, ZNF234, PTPN7, SAMD3, NLRC3, RP11-548K12.5,
MARCHF7, CENPCP1, ARHGAP15, TET2, MCTP2, DOCK2, TMIGD2, DDX5, RP11-1094M14.7, TAF7, PRPF38A, PPP1R15A, PTPRC, IKZF1, DPP8, FTH1P22, ZNF92, CEP135, LNPEP, GPR18, RNF6, ATM, PDE7A, TOMM20P2, ST8SIA4,
ZNF157, TOPORS, FOS, ARHGAP9, CDKN2AIP, MATR3, TRBJ1-2, TRAT1, ZNF681, SLFN12L, RO60, CCL3, GPR174, TRDJ4, GLCCI1, TRBC1, DUSP2, TRBVA, CYRIB, RAC2, TRBJ1-1, IFNL1, AOAH, GZMOP, LPAR6,
NSMCE3, RP11-167N4.4, SASH3, ZNF724, SACM1L, TRBJ1-3, CDC73, RGS1, ZNF567, EOMES, PRKCH, TRAF5, PPP2R3C, SLF2, LAT2, RSBN1, ZNF559, CBLB, SP4, IL23R, XCL1, CTC-550B14.10, SRSF3, LPXN, RPL21P122,
CHIC2, MATK, NPAT, TRBJ1-4, ICE2, RPL21P38, LAX1, KDM5A, AC004824.1, AC004824.2, PPP3CC, RP11-23J18.1, MYNN, RP11-1252D15.1, DNAJB14, STK10, GPBP1, ZNF548, DUSP1, TNFAIP8, IFNG, H3-3B, ZNF81, KLRC2, CRTAM,
ZNF551, INIP, USP33, TMSB10P1, PDS5B, PPM1K, ANKRD36, ZNF582, RP11-524L6.3, CREBRF, CHD9, ZZZ3, AGTPBP1, TOX, PRKCQ, NEK1, TRBJ2-2P, XCL2, CCNH, ZNF43, TRGJP2, SCAF11, PIK3CG, GZMK, SYNRG,
VPS4B, ADCY7, BTG2, KLRF1, AC013264.1, FAM13B, TRBJ1-6, SLC4A10, GAB3, APOBEC3F, THUMPD1, BLOC1S5, CCDC27, PMAIP1, GIMAP7, PLCL2, VTI1A, APOBEC3G, TBC1D10C, ZNF626, CTDSPL2, CD96, SENP7, TRBJ1-5, KANSL2,
TRAJ49, FYTTD1, ZNF431, CD6, TRGJP, IPCEF1, RP11-452K12.6, PRMT9, KRABD5, RNF138, DENND2D, NCOA1, RASSF5, FGD3, ZNF292, GIMAP6, DCP2, FCMR, SH2D1B, TRBJ2-4, ZFP82, SMC5, RPL29P29, ST8SIA6, SENP6,
GIMAP1-GIMAP5, PSTPIP1, RBM12, TAGAP, ATAD2B, MTMR8, MBD5, BNIP3P37, RP11-493E3.2, ZMYM5, UBE2D3, IL16, ALOX5AP, PTPRCAP, CNOT7, PIK3CD, TRGC2, ZBTB11, LINS1, TRAF3IP3, KLRD1, RP11-95M15.2, YPEL1, IL2RB, TRDJ2,
ACAP1, RGS2, ZNF829, AC107982.4, STK4, NCR3, RCBTB2, SIGLEC17P, WDR17, YWHAQP6, ITPRIPL1, IMPG2, RP4-738P11.4, RP11-382D8.5, CEP19, RP11-430L17.1, SLAMF6, CYTIP, SETX, PIBF1, STAT4, RAB39B, RP11-13L2.1, KLRK1, CTD-2525I3.8

Transcription factor: ZNF136 (zinc finger protein 136)
